# mammary gland

Organism: Rattus norvegicus
Source: TISSUES (Jensen lab), knowledge channel; confidence from 1 to 5
Aspect: BrendaTissueOBO

The specialized accessory gland of the skin of female mammals that secretes milk. In the human female, it is a compound tubuloalveolar gland composed of 15 to 25 lobes arranged radially about the nipple and separated by connective and adipose tissue, each lobe having its own excretory (lactiferous) duct opening on the nipple. The lobes are subdivided into lobules, with the alveolar ducts and alveoli being the secretory portion of the gland.

Genes annotated directly: confidence 4, UniProtKB-RC (8):
Mogs, Timp2, Vim, Fasn, Olah, Stat5a, Fabp3, Timp1

Identifier: BTO:0000817
Parent terms: part of breast
